negative regulation of type B pancreatic cell development
Macaca mulatta, Gene Ontology annotations

Any process that stops, prevents, or reduces the frequency, rate or extent of pancreatic B cell development.

Identifier: GO:2000077
Synonyms: negative regulation of pancreatic B cell development; negative regulation of pancreatic beta cell development
Parent terms: is a negative regulation of cell development; is a negative regulation of multicellular organismal process; is a regulation of type B pancreatic cell development
Regulates: negatively regulates type B pancreatic cell development
Aspect: biological process
Evidence codes: IEA electronic annotation

Genes annotated directly (3):
- GSK3A (glycogen synthase kinase 3 alpha): involved in, IEA
- ERF (ETS2 repressor factor): involved in, IEA
- GSK3B (glycogen synthase kinase 3 beta): involved in, IEA
